# Tbl1x

Organism: Mus musculus
Source: miEAA, NPInter mature

microRNAs (9):
mmu-miR-181d-5p mmu-miR-382-3p mmu-miR-188-3p mmu-miR-181c-5p mmu-miR-669n mmu-miR-676-3p mmu-miR-181a-5p mmu-miR-669b-5p mmu-miR-181b-5p
